Relations of Homo sapiens SURF6 in curated interaction databases, through Pathway Commons

SURF6 interacts with AATF (BioGRID) [PMID 33961781]; ABT1 (BioGRID) [PMID 33961781]; ACKR4 (BioGRID) [PMID 33961781]; ACOX3 (BioGRID) [PMID 33961781]; ADARB1 (IntAct/BioGRID) [PMID 33961781, 35914814]; AIFM1 (IntAct/BioGRID) [PMID 29568061]; APEX1 (BioGRID) [PMID 34079125]; APOBEC3C (BioGRID) [PMID 33961781]; ARF4 (BioGRID) [PMID 35844135]; ARHGAP24 (BioGRID) [PMID 32203420]; ARHGAP44 (BioGRID) [PMID 32203420]; ARHGEF1 (BioGRID) [PMID 32203420]; ARHGEF5 (BioGRID) [PMID 32203420]; ARL10 (BioGRID) [PMID 35844135]; ARL11 (BioGRID) [PMID 35844135]; ARL3 (BioGRID) [PMID 35844135]; ARL4D (BioGRID) [PMID 35844135]; ATP5IF1 (BioGRID) [PMID 33961781]; AURKA (BioGRID) [PMID 32989298]; AURKB (IntAct/BioGRID) [PMID 29568061]; AXL (IntAct/BioGRID) [PMID 35384245]; BBX (BioGRID) [PMID 33961781]; BCR (BioGRID) [PMID 33961781]; BET1 (IntAct/BioGRID) [PMID 29568061]; BMS1 (BioGRID) [PMID 33961781].
SURF6 interacts with BRD3 (BioGRID) [PMID 31753913]; BRD4 (BioGRID) [PMID 31239290]; BUD13 (BioGRID) [PMID 33961781]; C7orf50 (BioGRID) [PMID 33961781]; C8orf33 (BioGRID) [PMID 33961781]; CALCOCO2 (BioGRID) [PMID 33545068]; CASK (BioGRID) [PMID 33961781]; CBX6 (BioGRID) [PMID 33961781]; CCDC137 (BioGRID) [PMID 33961781]; CCDC86 (BioGRID) [PMID 33961781]; CCNF (BioGRID) [PMID 36114006]; CDC42EP4 (BioGRID) [PMID 33961781]; CDK7 (IntAct/BioGRID) [PMID 29568061]; CDK8 (IntAct) [PMID 29568061]; CEBPZ (BioGRID) [PMID 33961781]; CEP170 (BioGRID) [PMID 33961781]; CGAS (BioGRID) [PMID 30471916]; CHCHD1 (BioGRID) [PMID 32877691]; CMSS1 (BioGRID) [PMID 33961781]; CNBP (IntAct/BioGRID) [PMID 28514442, 33961781]; COX15 (IntAct/BioGRID) [PMID 29128334]; COX8A (BioGRID) [PMID 34079125]; CPNE7 (BioGRID) [PMID 33961781]; CSNK2A1 (IntAct/BioGRID) [PMID 22113938, 27705803]; CSNK2A2 (IntAct/BioGRID) [PMID 27705803].
SURF6 interacts with CTCF (BioGRID) [PMID 33961781]; CTNNBL1 (BioGRID) [PMID 33961781]; CUEDC1 (BioGRID) [PMID 33961781]; DAP3 (BioGRID) [PMID 33961781]; DBN1 (BioGRID) [PMID 33961781]; DBT (BioGRID) [PMID 33961781]; DCAF4 (BioGRID) [PMID 37689310]; DDA1 (BioGRID) [PMID 37689310]; DDX18 (BioGRID) [PMID 33961781]; DDX21 (BioGRID) [PMID 33961781]; DDX23 (BioGRID) [PMID 34079125]; DDX24 (BioGRID) [PMID 33961781]; DDX27 (BioGRID) [PMID 33961781]; DDX31 (BioGRID) [PMID 33961781]; DDX50 (BioGRID) [PMID 33961781]; DDX51 (BioGRID) [PMID 33961781]; DDX54 (BioGRID) [PMID 33961781]; DDX56 (BioGRID) [PMID 33961781]; DEGS1 (BioGRID) [PMID 35271311]; DGCR8 (IntAct/BioGRID) [PMID 28514442, 33961781]; DHX30 (BioGRID) [PMID 33961781]; DHX36 (BioGRID) [PMID 33961781]; DHX37 (BioGRID) [PMID 33961781]; DHX40 (BioGRID) [PMID 34079125]; DHX57 (BioGRID) [PMID 33961781].
SURF6 interacts with DIS3 (BioGRID) [PMID 33961781]; DNAJB6 (BioGRID) [PMID 33957083]; DNMBP (BioGRID) [PMID 33961781]; DNPEP (BioGRID) [PMID 33961781]; DOT1L (BioGRID) [PMID 35850772]; DPP4 (BioGRID) [PMID 34709727]; DUSP11 (BioGRID) [PMID 33961781]; E4F1 (IntAct/BioGRID) [PMID 28514442, 33961781]; EBNA1BP2 (BioGRID) [PMID 26344197, 33961781]; EIF2AK2 (IntAct/BioGRID) [PMID 32707033, 33961781]; EP300 (BioGRID) [PMID 33742100]; EPB41L4B (BioGRID) [PMID 33961781]; EPHA1 (IntAct/BioGRID) [PMID 35384245]; ESR1 (IntAct/BioGRID) [PMID 31527615]; ESR2 (IntAct/BioGRID) [PMID 21182203, 29509190]; EZH2 (BioGRID) [PMID 36517590]; FAM111A (BioGRID) [PMID 33961781]; FAM120B (BioGRID) [PMID 33961781]; FAM9B (IntAct/BioGRID) [PMID 32296183]; FARS2 (BioGRID) [PMID 33961781]; FBL (IntAct/BioGRID/HPRD) [PMID 9548374, 29568061]; FCF1 (BioGRID) [PMID 33961781]; FGF13 (BioGRID) [PMID 33961781]; FGFBP1 (BioGRID) [PMID 33961781]; FLT1 (IntAct/BioGRID) [PMID 35384245].
SURF6 interacts with FLT3 (IntAct/BioGRID) [PMID 35384245]; FTSJ3 (BioGRID) [PMID 33961781]; GLE1 (BioGRID) [PMID 33961781]; GLYR1 (BioGRID) [PMID 33961781]; GNL2 (BioGRID) [PMID 33961781]; GNL3 (BioGRID) [PMID 33961781]; GOPC (BioGRID) [PMID 33961781]; GPATCH4 (IntAct/BioGRID) [PMID 28514442, 33961781]; GRSF1 (BioGRID) [PMID 32877691, 33961781]; GTPBP10 (BioGRID) [PMID 33961781]; GTPBP4 (BioGRID) [PMID 33961781]; GZF1 (BioGRID) [PMID 33961781]; H1-1 (IntAct/BioGRID) [PMID 26186194, 28514442, 33961781]; H1-3 (BioGRID) [PMID 33961781]; H1-4 (BioGRID) [PMID 33961781]; H1-5 (BioGRID) [PMID 33961781]; H1-8 (BioGRID) [PMID 33961781]; H2AB2 (BioGRID) [PMID 33961781]; H2AB3 (BioGRID) [PMID 33961781]; H2AC11 (BioGRID) [PMID 33961781]; H2AC13 (BioGRID) [PMID 33961781]; H2AC15 (BioGRID) [PMID 33961781]; H2AC16 (BioGRID) [PMID 33961781]; H2AC17 (BioGRID) [PMID 33961781]; H2AC21 (BioGRID) [PMID 33961781].
SURF6 interacts with H2AC4 (BioGRID) [PMID 33961781]; H2AC8 (BioGRID) [PMID 33961781]; H4C1 (BioGRID) [PMID 30804502]; H4C11 (BioGRID) [PMID 30804502]; H4C12 (BioGRID) [PMID 30804502]; H4C13 (BioGRID) [PMID 30804502]; H4C14 (BioGRID) [PMID 30804502]; H4C15 (BioGRID) [PMID 30804502]; H4C16 (BioGRID) [PMID 30804502]; H4C2 (BioGRID) [PMID 30804502]; H4C3 (BioGRID) [PMID 30804502]; H4C4 (BioGRID) [PMID 30804502]; H4C5 (BioGRID) [PMID 30804502]; H4C6 (BioGRID) [PMID 30804502]; H4C8 (BioGRID) [PMID 30804502]; H4C9 (BioGRID) [PMID 30804502]; HABP4 (BioGRID) [PMID 28695742]; HAPSTR1 (BioGRID) [PMID 33660365]; HBS1L (BioGRID) [PMID 33961781]; HDDC3 (BioGRID) [PMID 33961781]; HERC5 (BioGRID) [PMID 33961781]; HMGN4 (BioGRID) [PMID 33961781]; HNRNPH1 (BioGRID) [PMID 26760575]; HNRNPLL (BioGRID) [PMID 33961781]; HNRNPU (IntAct/BioGRID) [PMID 26496610].
SURF6 interacts with HSPA14 (BioGRID) [PMID 35271311]; IFI16 (BioGRID) [PMID 25665578]; IGHMBP2 (BioGRID) [PMID 33961781]; IKBKG (BioGRID) [PMID 33961781]; IL17B (BioGRID) [PMID 33961781]; ILF3 (BioGRID) [PMID 29395067]; IMP4 (BioGRID) [PMID 33961781]; IMPACT (BioGRID) [PMID 33961781]; ISG20L2 (BioGRID) [PMID 33961781]; KCTD10 (BioGRID) [PMID 33961781]; KIF14 (BioGRID) [PMID 31586073]; KLF16 (IntAct/BioGRID) [PMID 35140242]; KRI1 (BioGRID) [PMID 33961781]; KRR1 (BioGRID) [PMID 33961781]; LAMP1 (IntAct/BioGRID) [PMID 29568061]; LARP1B (BioGRID) [PMID 33961781]; LARP7 (BioGRID) [PMID 33961781]; LENG8 (BioGRID) [PMID 33961781]; LHX2 (IntAct/BioGRID) [PMID 35140242]; LIN28A (BioGRID) [PMID 24778252]; LIN28B (BioGRID) [PMID 33961781]; LLPH (BioGRID) [PMID 33961781]; LYAR (BioGRID) [PMID 33961781]; MAGEB2 (BioGRID) [PMID 33961781]; MAK16 (IntAct/BioGRID) [PMID 28514442, 33961781].
SURF6 interacts with MAP3K14 (IntAct/BioGRID) [PMID 32707033]; MAP7D1 (BioGRID) [PMID 33961781]; MAPK1 (BioGRID) [PMID 33961781]; MAPK3 (BioGRID) [PMID 33961781]; MEN1 (BioGRID) [PMID 35850772]; MNDA (IntAct/BioGRID) [PMID 25665578]; MNS1 (IntAct/BioGRID) [PMID 30021884]; MOV10 (BioGRID) [PMID 22658674, 33961781]; MRPL41 (BioGRID) [PMID 33961781]; MRPS11 (BioGRID) [PMID 33961781]; MRPS16 (BioGRID) [PMID 33961781]; MRPS18C (BioGRID) [PMID 33961781]; MRPS24 (BioGRID) [PMID 33961781]; MRPS25 (BioGRID) [PMID 33961781]; MRPS26 (BioGRID) [PMID 33961781]; MRPS35 (BioGRID) [PMID 33961781]; MRPS7 (BioGRID) [PMID 33961781]; MRPS9 (BioGRID) [PMID 33961781]; MST1R (IntAct/BioGRID) [PMID 35384245]; MTPAP (BioGRID) [PMID 33961781]; MYBBP1A (BioGRID) [PMID 33961781]; MYC (BioGRID) [PMID 35013218]; MYCN (BioGRID) [PMID 35013218]; MYO18A (BioGRID) [PMID 33961781]; MYO6 (IntAct/BioGRID) [PMID 29467281].
SURF6 interacts with NAA40 (BioGRID) [PMID 33916271]; NAT10 (BioGRID) [PMID 33961781]; NCL (BioGRID) [PMID 33961781]; NEDD4L (BioGRID) [PMID 33961781]; NEIL1 (BioGRID) [PMID 33961781]; NHLH1 (IntAct/BioGRID) [PMID 35140242]; NIFK (BioGRID) [PMID 33961781, 34079125]; NKRF (BioGRID) [PMID 33961781]; NLE1 (BioGRID) [PMID 37689310]; NMNAT1 (BioGRID) [PMID 33961781]; NOA1 (BioGRID) [PMID 33961781]; NOC3L (BioGRID) [PMID 33961781]; NOC4L (BioGRID) [PMID 33961781]; NOL10 (BioGRID) [PMID 33961781]; NOL12 (BioGRID) [PMID 26186194]; NOL6 (BioGRID) [PMID 33961781]; NOM1 (BioGRID) [PMID 33961781]; NOP14 (BioGRID) [PMID 33961781]; NOP2 (BioGRID) [PMID 33961781]; NOP53 (BioGRID) [PMID 33961781]; NOP56 (BioGRID) [PMID 34079125]; NPM1 (IntAct/BioGRID/HPRD) [PMID 9548374, 26186194, 28514442, 33961781, 35271311]; NPM3 (BioGRID) [PMID 33961781]; NSA2 (BioGRID) [PMID 33961781]; NSD2 (BioGRID) [PMID 33961781].
SURF6 interacts with NSUN4 (BioGRID) [PMID 33961781]; NT5C2 (BioGRID) [PMID 33961781]; NT5DC2 (BioGRID) [PMID 33961781]; NUP155 (BioGRID) [PMID 33961781]; NUP43 (BioGRID) [PMID 37689310]; NXF1 (BioGRID) [PMID 22658674, 29395067]; OASL (IntAct/BioGRID) [PMID 30833792]; OPTN (BioGRID) [PMID 33545068]; PAK1IP1 (BioGRID) [PMID 33961781]; PARN (BioGRID) [PMID 33961781]; PARP2 (BioGRID) [PMID 33961781]; PDCD11 (BioGRID) [PMID 33961781]; PDHA1 (IntAct/BioGRID) [PMID 29128334]; PLEKHG3 (BioGRID) [PMID 32203420]; PLEKHG4B (BioGRID) [PMID 32203420]; POLR1G (BioGRID) [PMID 34079125]; POLRMT (BioGRID) [PMID 33961781]; POP1 (BioGRID) [PMID 33961781]; PPAN (BioGRID) [PMID 33961781]; PRDM15 (BioGRID) [PMID 33961781]; PRDM5 (IntAct/BioGRID) [PMID 28514442, 33961781]; PRKRA (BioGRID) [PMID 33961781]; PRR11 (BioGRID) [PMID 26186194]; PTK2 (IntAct/BioGRID) [PMID 32707033]; PUM3 (IntAct/BioGRID) [PMID 28514442, 33961781].
SURF6 interacts with PURA (BioGRID) [PMID 33961781]; PURG (BioGRID) [PMID 33961781]; PWP2 (BioGRID) [PMID 33961781]; RAB11A (IntAct/BioGRID) [PMID 29568061]; RACGAP1 (BioGRID) [PMID 32203420]; RARA (BioGRID) [PMID 26186194, 28514442, 33961781, 35271311]; RBFOX2 (BioGRID) [PMID 34133714]; RBM19 (BioGRID) [PMID 33961781]; RBM28 (BioGRID) [PMID 33961781]; RBM34 (BioGRID) [PMID 33961781]; RBM4 (BioGRID) [PMID 34133714]; RBM4B (BioGRID) [PMID 33961781]; REPIN1 (BioGRID) [PMID 33961781]; REXO4 (BioGRID) [PMID 33961781]; RFC1 (BioGRID) [PMID 33961781]; RFC3 (BioGRID) [PMID 33961781]; RFX1 (BioGRID) [PMID 33961781]; RFX2 (BioGRID) [PMID 33961781]; RIGI (BioGRID) [PMID 32513696]; RIOK1 (BioGRID) [PMID 21081503]; RNF113A (BioGRID) [PMID 35819319]; RPF1 (BioGRID) [PMID 33961781]; RPF2 (BioGRID) [PMID 33961781]; RPL10 (BioGRID) [PMID 33961781]; RPL10A (BioGRID) [PMID 33961781].
SURF6 interacts with RPL11 (BioGRID) [PMID 33961781]; RPL13 (BioGRID) [PMID 33961781]; RPL13A (BioGRID) [PMID 33961781]; RPL14 (BioGRID) [PMID 26186194]; RPL15 (BioGRID) [PMID 33961781]; RPL17 (BioGRID) [PMID 33961781]; RPL18 (BioGRID) [PMID 33961781]; RPL18A (BioGRID) [PMID 33961781]; RPL19 (BioGRID) [PMID 33961781]; RPL22 (IntAct/BioGRID) [PMID 32296183]; RPL23A (BioGRID) [PMID 33961781]; RPL26L1 (BioGRID) [PMID 33961781]; RPL28 (BioGRID) [PMID 33961781]; RPL3 (BioGRID) [PMID 33961781]; RPL30 (IntAct/BioGRID) [PMID 28514442, 33961781]; RPL31 (BioGRID) [PMID 33961781, 34079125]; RPL35 (BioGRID) [PMID 33961781]; RPL36 (BioGRID) [PMID 33961781]; RPL36AL (BioGRID) [PMID 33961781]; RPL37A (IntAct/BioGRID) [PMID 28514442, 33961781]; RPL4 (BioGRID) [PMID 33961781]; RPL6 (IntAct/BioGRID) [PMID 26186194, 28514442, 33961781]; RPL7 (BioGRID) [PMID 33961781]; RPL7A (BioGRID) [PMID 33961781]; RPL7L1 (BioGRID) [PMID 33961781].
SURF6 interacts with RPL8 (BioGRID) [PMID 33961781]; RPLP0 (BioGRID) [PMID 33961781]; RPLP1 (BioGRID) [PMID 33961781]; RPLP2 (BioGRID) [PMID 33961781]; RPP30 (BioGRID) [PMID 33961781]; RPP38 (BioGRID) [PMID 33961781]; RPS10 (BioGRID) [PMID 33961781]; RPS13 (BioGRID) [PMID 33961781]; RPS15 (BioGRID) [PMID 33961781]; RPS16 (BioGRID) [PMID 33961781]; RPS17 (BioGRID) [PMID 33961781]; RPS19 (BioGRID) [PMID 33961781]; RPS2 (BioGRID) [PMID 33961781]; RPS24 (BioGRID) [PMID 33961781, 34079125]; RPS3A (BioGRID) [PMID 33961781]; RPS4Y2 (BioGRID) [PMID 33961781]; RPS5 (BioGRID) [PMID 33961781]; RPS6 (IntAct/BioGRID) [PMID 29568061, 33961781, 34079125]; RPS8 (BioGRID) [PMID 26186194, 33961781]; RPSA (BioGRID) [PMID 33961781]; RPSA2 (BioGRID) [PMID 33961781]; RRP12 (BioGRID) [PMID 33961781]; RRP15 (BioGRID) [PMID 33961781]; RRP1B (BioGRID) [PMID 33961781]; RRP8 (BioGRID) [PMID 33961781].
SURF6 interacts with RRS1 (BioGRID) [PMID 26344197, 33961781]; RSBN1 (BioGRID) [PMID 33961781]; RSL1D1 (BioGRID) [PMID 33961781]; RSL24D1 (BioGRID) [PMID 33961781]; SART1 (BioGRID) [PMID 33961781]; SCARB2 (IntAct/BioGRID) [PMID 30833792]; SERBP1 (BioGRID) [PMID 28695742]; SF3B1 (BioGRID) [PMID 33961781]; SF3B2 (BioGRID) [PMID 33961781]; SIRT7 (BioGRID) [PMID 22586326]; SLC16A11 (IntAct) [PMID 28666119]; SMAD2 (IntAct) [PMID 20195357]; SNIP1 (BioGRID) [PMID 30404004]; SNRNP40 (BioGRID) [PMID 37689310]; SPATS2 (BioGRID) [PMID 33961781]; SPATS2L (BioGRID) [PMID 33961781]; SPECC1L (BioGRID) [PMID 33961781]; SPTY2D1 (BioGRID) [PMID 33961781]; SRP14 (BioGRID) [PMID 33961781]; SRP68 (BioGRID) [PMID 35271311]; SRP72 (BioGRID) [PMID 33961781]; SRPK1 (IntAct/BioGRID) [PMID 32707033]; SRPK2 (IntAct/BioGRID) [PMID 32707033, 33961781]; SRPK3 (IntAct/BioGRID) [PMID 32707033, 33961781]; SRSF1 (BioGRID) [PMID 33961781].
SURF6 interacts with SRSF5 (BioGRID) [PMID 33961781]; SRSF6 (BioGRID) [PMID 33961781]; STAU1 (BioGRID) [PMID 33961781]; STAU2 (BioGRID) [PMID 33961781]; SYK (IntAct/BioGRID) [PMID 32707033]; TAF1B (BioGRID) [PMID 33961781]; TAF1C (BioGRID) [PMID 33961781]; TBL3 (BioGRID) [PMID 33961781]; TENT4B (BioGRID) [PMID 33961781]; TGOLN2 (IntAct/BioGRID) [PMID 29568061]; THAP12 (BioGRID) [PMID 33961781]; TLX2 (IntAct/BioGRID) [PMID 35140242]; TOE1 (BioGRID) [PMID 33961781]; TOP3B (BioGRID) [PMID 35748872]; TPP2 (BioGRID) [PMID 33961781]; TRAF2 (BioGRID) [PMID 33961781]; TRIM23 (BioGRID) [PMID 35844135]; TRIM25 (BioGRID) [PMID 29117863]; TRIM67 (BioGRID) [PMID 36215168]; TRIM71 (BioGRID) [PMID 33961781]; TSPYL1 (BioGRID) [PMID 33961781]; TTF1 (BioGRID) [PMID 33961781]; TUT7 (BioGRID) [PMID 33961781]; UPF1 (BioGRID) [PMID 33961781]; URB1 (BioGRID) [PMID 33961781].
SURF6 interacts with UTP18 (BioGRID) [PMID 33961781]; UTP23 (BioGRID) [PMID 33961781]; VAPA (IntAct/BioGRID) [PMID 30021884]; VAPB (IntAct/BioGRID) [PMID 30021884]; VDAC1 (IntAct/BioGRID) [PMID 29128334]; WDR3 (BioGRID) [PMID 33961781]; WDR36 (BioGRID) [PMID 33961781]; WRAP73 (BioGRID) [PMID 33961781]; XRCC6 (BioGRID) [PMID 30585729]; YBX1 (BioGRID) [PMID 33961781]; YBX3 (BioGRID) [PMID 33961781]; YTHDC2 (BioGRID) [PMID 33961781]; ZBTB2 (BioGRID) [PMID 33301849]; ZBTB47 (BioGRID) [PMID 33961781]; ZBTB48 (BioGRID) [PMID 33961781]; ZC3H10 (BioGRID) [PMID 33961781]; ZC3H18 (BioGRID) [PMID 29298432]; ZC3H3 (BioGRID) [PMID 26186194, 33961781]; ZC3HAV1 (BioGRID) [PMID 33961781]; ZCCHC3 (BioGRID) [PMID 33961781]; ZCCHC9 (BioGRID) [PMID 33961781]; ZCRB1 (BioGRID) [PMID 33961781]; ZNF16 (BioGRID) [PMID 33961781]; ZNF189 (BioGRID) [PMID 33961781]; ZNF22 (BioGRID) [PMID 33961781].
SURF6 interacts with ZNF330 (BioGRID) [PMID 34079125]; ZNF346 (BioGRID) [PMID 33961781]; ZNF48 (BioGRID) [PMID 33961781]; ZNF512 (BioGRID) [PMID 33961781]; ZNF524 (BioGRID) [PMID 33961781]; ZNF574 (BioGRID) [PMID 33961781]; ZNF593 (BioGRID) [PMID 33961781]; ZNF629 (BioGRID) [PMID 33961781]; ZNF668 (BioGRID) [PMID 33961781]; ZNF71 (BioGRID) [PMID 33961781]; ZNF770 (BioGRID) [PMID 33961781]; ZNF771 (BioGRID) [PMID 33961781]; ZNF791 (BioGRID) [PMID 33961781]; ZNF92 (BioGRID) [PMID 33961781]; ZRANB1 (BioGRID) [PMID 35944360]; ZSCAN25 (BioGRID) [PMID 33961781]; ZSWIM8 (IntAct/BioGRID) [PMID 30021884].